Kinase: PIM1 (Pim-1 proto-oncogene, serine/threonine kinase)
Species: Homo sapiens
Database: KEA3, Cheng.KSIN library
Content: kinase-substrate interactions compiled by Cheng and colleagues

Substrates (35):
ABCG2, ASAP3, CDC25A, CDKN1A, CDKN1B, CSDC2, CSRP3, CTTN, CXCR4, EIF2AK2, EIF4B, FAM110D, FOXO3, H3C1, HCLS1, HLCS, LZTFL1, MAP3K5, MARK3, MDM2, MTA1, NEUROD1, NFATC4, PAGE4, POU5F1,
RAD23B, RAP1A, RELA, RUNX3, RUVBL2, SKP2, SOX10, SP100, TSC22D3, VHL
